Organism: Homo sapiens
Source: Enrichr library HuBMAP ASCTplusB augmented 2022
Set type: marker genes of a cell type
Resource: https://hubmapconsortium.github.io/ccf-asct-reporter/

Genes (105):
- GGTA1P
- KRT18P34 (keratin 18 pseudogene 34)
- ZSWIM5 (zinc finger SWIM-type containing 5)
- ZFP3 (ZFP3 zinc finger protein)
- DUSP23 (dual specificity phosphatase 23)
- MYOM1 (myomesin 1)
- NTN4 (netrin 4)
- EDIL3 (EGF like and discoidin domains 3)
- CCDC144NL (CCDC144A N-terminal like (pseudogene))
- HSPA12A (heat shock protein family A (Hsp70) member 12A)
- RRAD (RRAD, Ras related glycolysis inhibitor and calcium channel regulator)
- APBB1IP (amyloid beta precursor protein binding family B member 1 interacting protein)
- C3AR1 (complement C3a receptor 1)
- ARL8A (ARF like GTPase 8A)
- FAM149A (family with sequence similarity 149 member A)
- MAP6 (microtubule associated protein 6)
- GNG11 (G protein subunit gamma 11)
- FOLR2 (folate receptor beta)
- KLHDC8B (kelch domain containing 8B)
- FGF12 (fibroblast growth factor 12)
- ULK4P2 (ULK4 pseudogene 2)
- TCEAL7 (transcription elongation factor A like 7)
- AC012314.3
- LYNX1 (Ly6/neurotoxin 1)
- FCGRT (Fc gamma receptor and transporter)
- BORCS8 (BLOC-1 related complex subunit 8)
- RP11-472B18.1
- ALDH1A1 (aldehyde dehydrogenase 1 family member A1)
- AC012314.2
- PTGER4 (prostaglandin E receptor 4)
- TSC22D1 (TSC22 domain family member 1)
- UGT3A1 (UDP glycosyltransferase family 3 member A1)
- OAT (ornithine aminotransferase)
- GSTT1 (glutathione S-transferase theta 1)
- CD14 (CD14 molecule)
- CD53 (CD53 molecule)
- HPGD (15-hydroxyprostaglandin dehydrogenase)
- IL33 (interleukin 33)
- TSPYL2 (TSPY like 2)
- ECM2 (extracellular matrix protein 2)
- ITGAM (integrin subunit alpha M)
- MAOB (monoamine oxidase B)
- CALHM2 (calcium homeostasis modulator family member 2)
- PCDHB7 (protocadherin beta 7)
- SLITRK3 (SLIT and NTRK like family member 3)
- TBXAS1 (thromboxane A synthase 1)
- LARGE1 (LARGE xylosyl- and glucuronyltransferase 1)
- TRIM31 (tripartite motif containing 31)
- ERF (ETS2 repressor factor)
- KCNJ8 (potassium inwardly rectifying channel subfamily J member 8)
- SHARPIN (SHANK associated RH domain interactor)
- SPRYD3 (SPRY domain containing 3)
- VN1R108P (vomeronasal 1 receptor 108 pseudogene)
- RCE1 (Ras converting CAAX endopeptidase 1)
- AC093616.4
- RALB (RAS like proto-oncogene B)
- AC012314.6
- EPHX2 (epoxide hydrolase 2)
- YPEL1 (yippee like 1)
- HLA-DPA1 (major histocompatibility complex, class II, DP alpha 1)
- FRAT1 (FRAT regulator of Wnt signaling pathway 1)
- CSF1R (colony stimulating factor 1 receptor)
- MMRN2 (multimerin 2)
- PTGER2 (prostaglandin E receptor 2)
- FTCDNL1 (formiminotransferase cyclodeaminase N-terminal like)
- LYZ (lysozyme)
- CTD-2561J22.2
- CYRIA (CYFIP related Rac1 interactor A)
- CYTL1 (cytokine like 1)
- TEX15 (testis expressed 15, meiosis and synapsis associated)
- RBM24 (RNA binding motif protein 24)
- OTOGL (otogelin like)
- RTN1 (reticulon 1)
- STAT5A (signal transducer and activator of transcription 5A)
- KITLG (KIT ligand)
- TMEM218 (transmembrane protein 218)
- SLC46A3 (solute carrier family 46 member 3)
- KIF28P (kinesin family member 28, pseudogene)
- CPNE5 (copine 5)
- AC012314.1
- TRPV2 (transient receptor potential cation channel subfamily V member 2)
- IL1B (interleukin 1 beta)
- ZNF316 (zinc finger protein 316)
- AC012314.4
- IDO1 (indoleamine 2,3-dioxygenase 1)
- TXNRD2 (thioredoxin reductase 2)
- LAYN (layilin)
- SLC25A20 (solute carrier family 25 member 20)
- FRMD6 (FERM domain containing 6)
- AC012314.5
- NPY1R (neuropeptide Y receptor Y1)
- CPLANE2 (ciliogenesis and planar polarity effector complex subunit 2)
- FIBIN (fin bud initiation factor homolog)
- CD68 (CD68 molecule)
- HNMT (histamine N-methyltransferase)
- MAP7D1 (MAP7 domain containing 1)
- SELENOP (selenoprotein P)
- UBAC1 (UBA domain containing 1)
- HSD17B1 (hydroxysteroid 17-beta dehydrogenase 1)
- HCK (HCK proto-oncogene, Src family tyrosine kinase)
- HLA-DRB3 (major histocompatibility complex, class II, DR beta 3)
- KLHL13 (kelch like family member 13)
- ALDOC (aldolase, fructose-bisphosphate C)
- SLC23A1 (solute carrier family 23 member 1)
- STARD5 (StAR related lipid transfer domain containing 5)

Gene list: macrophage - Uterus
